GO term: new growing cell tip
Species: Candida dubliniensis CD36
Database: Gene Ontology annotations
Description: A cell tip that was newly formed at the last cell division, and that has started to grow after the cell has activated bipolar cell growth (i.e. in which new end take-off, NETO, has taken place). New end take-off is when monopolar cells initiate bipolar growth.
Identifier: GO:0035841
Synonyms: new cell tip after activation of bipolar cell growth; post-NETO new cell end; post-NETO new cell tip; post-new end take-off new cell tip
Parent terms: is a growing cell tip
Aspect: cellular component
Evidence codes: IEA electronic annotation

Genes annotated directly: located in, IEA (6):
SLA2, RHO2, GSC1, KIN2, PHR2, CMD1
